SIGLEC12
Homo sapiens, Harmonizome dataset Pathway Commons Protein-Protein Interactions

sialic acid binding Ig-like lectin 12 (gene/pseudogene). Sialic acid-binding immunoglobulin-like lectins (SIGLECs) are a family of cell surface proteins belonging to the immunoglobulin superfamily. They mediate protein-carbohydrate interactions by selectively binding to different sialic acid moieties present on glycolipids and glycoproteins. This gene encodes a member of the SIGLEC3-like subfamily of SIGLECs. Members of this subfamily are characterized by an extracellular V-set immunoglobulin-like domain followed by two C2-set immunoglobulin-like domains, and the cytoplasmic tyrosine-based motifs ITIM and SLAM-like. The encoded protein, upon tyrosine phosphorylation, has been shown to recruit the Src homology 2 domain-containing protein-tyrosine phosphatases SHP1 and SHP2. It has been suggested that the protein is involved in the negative regulation of macrophage signaling by functioning as an inhibitory receptor. This gene is located in a cluster with other SIGLEC3-like genes on 19q13.4. Alternative splicing results in multiple transcript variants. [provided by RefSeq, Aug 2013] (NCBI Entrez Gene Database, 89858)

Link: http://www.ncbi.nlm.nih.gov/gene/89858
Set type: interacting protein
Association: protein-protein associations from low-throughput or high-throughput protein-protein interaction data
Measurement: association by data aggregation

Genes (3):
- PTPN11 (protein tyrosine phosphatase non-receptor type 11)
- CMAS (cytidine monophosphate N-acetylneuraminic acid synthetase)
- PTPN6 (protein tyrosine phosphatase non-receptor type 6)
